Compound: Kinome_2315
Species: Homo sapiens
Database: DSigDB
Evidence: kinase inhibitor profiling, Roche panel

Targets (2):
- GSK3B (glycogen synthase kinase 3 beta): Ki 10.0 nM
- GSK3A (glycogen synthase kinase 3 alpha): Ki 10.0 nM
